GO term: dendrite arborization
Species: Drosophila melanogaster
Database: Gene Ontology annotations
Description: The process in which the anatomical structures of a dendritic tree are generated and organized into dendritic branches.
Identifier: GO:0140059
Parent terms: is a dendrite morphogenesis; is a neuron projection arborization
Aspect: biological process
Evidence codes: IGI genetic interaction

Genes annotated directly (2):
- bdwf (bedwarfed): acts upstream of positive effect, IGI with ct PMID:37047316
- ct (cut): acts upstream of positive effect, IGI with bdwf PMID:37047316
